# TGFBI

Organism: Homo sapiens
Source: miEAA, miRTarBase mature

microRNAs (22):
hsa-miR-629-3p, hsa-miR-16-5p, hsa-miR-21-5p, hsa-miR-766-3p, hsa-miR-145-5p, hsa-miR-4267, hsa-miR-30a-5p, hsa-miR-6787-3p, hsa-miR-5195-3p, hsa-miR-5690, hsa-miR-6854-5p, hsa-miR-515-5p, hsa-miR-6070, hsa-miR-1322, hsa-miR-519e-5p, hsa-miR-9-5p, hsa-miR-26b-5p, hsa-miR-580-5p, hsa-miR-675-5p, hsa-miR-7977, hsa-miR-5588-3p, hsa-miR-3925-3p
